Gene set: Epimerase deficiency
Species: Homo sapiens
Database: Enrichr library Rare Diseases AutoRIF ARCHS4 Predictions
Set type: genes associated with a disease
Resource: https://amp.pharm.mssm.edu/geneshot/

Genes (200):
A2M, ABCD1, ACADVL, ACOX2, ACP2, ACSM5, ACTN4, ADH6, ADIPOR2, AGT, AKT1S1, ALB, ALDH4A1, AMBP, ANG, APH1A, APLP2, APOC1, APOC4-APOC2, APOH, ARHGEF10L, ARHGEF11, ASGR2, ASL, ATRN,
C1S, C2, C3, C4A, C8A, C8B, CAPNS1, CDC42BPB, CERS2, CFB, CHMP4B, CHPF2, CLPTM1, CLUH, COPG1, CPB2, CTSA, CTSD, CTSZ, CYFIP1, CYP27A1, CYP2C9, EPHX1, ERF, ESRRA,
F11, F2, F5, FABP1, FGA, FGB, FGG, FGL1, FLII, FTCD, FURIN, GAA, GANAB, GJB1, GLUD1, GLYCTK, GNS, GRINA, GRN, H6PD, HDLBP, HEXB, HGD, HNF4A, HPD,
HPR, HSD17B6, IGF2R, IL13RA1, INF2, ISY1-RAB43, ITGB5, ITIH1, ITIH2, ITIH3, KHNYN, KIAA2013, KIF1C, LAMP1, LASP1, LGALS3BP, LMNA, LRP10, LRP5, LRRC59, MAPKAPK2, MAT1A, MBL2, MGAT1, MGAT4B,
MINK1, MOGS, MST1, MST1P2, MYO1C, NAGLU, NDST1, NECTIN2, NFE2L1, NIBAN2, NOMO1, NOMO2, NOP9, NR1H4, NR1I2, NUCB1, OAF, OGFR, ORM1, ORM2, OSGIN1, P4HB, PACSIN2, PAH, PC,
PCK2, PCYT2, PDIA4, PLCB3, PLEKHM2, PLG, PLOD1, PLXNB2, PNPLA6, POR, PPARD, PROC, PRODH2, PSAP, PVR, PXDC1, RAB35, RAB5C, RP11-903H12.5, RRBP1, RUSF1, SDF4, SEC16B, SEC61A1, SELENOP,
SEMA4G, SEPHS2, SERPINA1, SERPINA11, SERPINA4, SERPINA5, SERPINC1, SERPIND1, SERPINF2, SLC12A4, SLC16A3, SLC27A4, SLC2A2, SLC38A10, SLC38A3, SLC39A14, SLC39A7, SLC4A2, SMG5, SNX33, SNX9, SPSB1, SQSTM1, SRC, SRXN1,
STEAP3, SUPT6H, SURF4, SZRD1, TAOK2, TBC1D9B, TF, TGOLN2, TJP2, TM9SF4, TMBIM1, TMED9, TMEM127, TMEM214, TMEM63B, TNS3, TOM1, TPCN1, TPD52L2, UGT2B10, UGT2B7, UPF1, VTN, WDR1, ZDHHC5
